Organism: Mus musculus
Source: miEAA, TransmiR Transcription factors precursor

microRNAs (46):
- mmu-mir-101c
- mmu-mir-12196
- mmu-mir-130b
- mmu-mir-146a
- mmu-mir-150
- mmu-mir-151
- mmu-mir-155
- mmu-mir-15a
- mmu-mir-16-1
- mmu-mir-1900
- mmu-mir-1927
- mmu-mir-1951
- mmu-mir-21a
- mmu-mir-26a-2
- mmu-mir-301b
- mmu-mir-3084-1
- mmu-mir-3084-2
- mmu-mir-3086
- mmu-mir-3100
- mmu-mir-326
- mmu-mir-342
- mmu-mir-3473d
- mmu-mir-3473e
- mmu-mir-491
- mmu-mir-5114
- mmu-mir-5130
- mmu-mir-546
- mmu-mir-5620
- mmu-mir-6241
- mmu-mir-6386
- mmu-mir-664
- mmu-mir-692-2
- mmu-mir-692-3
- mmu-mir-6920
- mmu-mir-6928
- mmu-mir-6944
- mmu-mir-6957
- mmu-mir-6965
- mmu-mir-6993
- mmu-mir-6996
- mmu-mir-7031
- mmu-mir-7057
- mmu-mir-7079
- mmu-mir-7659
- mmu-mir-7683
- mmu-mir-8120

microRNA set: Batf3
